Gene list: rapamycin
Organism: Homo sapiens
Source: Harmonizome dataset GeneRIF Biological Term Annotations
Set type: biological term
Association: gene-biological term associations from literature-supported statements describing functions of genes
Measurement: association by literature curation

Genes (127):
- ADAM28 (ADAM metallopeptidase domain 28)
- AKT1 (AKT serine/threonine kinase 1)
- AKT1S1 (AKT1 substrate 1)
- AKT2 (AKT serine/threonine kinase 2)
- ANXA13 (annexin A13)
- BAD (BCL2 associated agonist of cell death)
- BAX (BCL2 associated X, apoptosis regulator)
- BCL2L1 (BCL2 like 1)
- BCL2L11 (BCL2 like 11)
- BECN1 (beclin 1)
- BRAF (B-Raf proto-oncogene, serine/threonine kinase)
- CCND1 (cyclin D1)
- CCNG2 (cyclin G2)
- CCR7 (C-C motif chemokine receptor 7)
- CD28 (CD28 molecule)
- CD34 (CD34 molecule)
- CD86 (CD86 molecule)
- CDKN1C (cyclin dependent kinase inhibitor 1C)
- CHUK (component of inhibitor of nuclear factor kappa B kinase complex)
- CRTC2 (CREB regulated transcription coactivator 2)
- CSK (C-terminal Src kinase)
- CTNNB1 (catenin beta 1)
- CTSK (cathepsin K)
- CXCL12 (C-X-C motif chemokine ligand 12)
- CXCR4 (C-X-C motif chemokine receptor 4)
- DEAF1 (DEAF1 transcription factor)
- EGFR (epidermal growth factor receptor)
- EIF4E (eukaryotic translation initiation factor 4E)
- EIF4EBP1 (eukaryotic translation initiation factor 4E binding protein 1)
- EIF4EBP2 (eukaryotic translation initiation factor 4E binding protein 2)
- EPHA2 (EPH receptor A2)
- F8 (coagulation factor VIII)
- FLCN (folliculin)
- FLT1 (fms related receptor tyrosine kinase 1)
- FNBP1L (formin binding protein 1 like)
- FOXO3 (forkhead box O3)
- FOXO4 (forkhead box O4)
- GAS5 (growth arrest specific 5)
- GATA1 (GATA binding protein 1)
- GHRL (ghrelin and obestatin prepropeptide)
- GLI1 (GLI family zinc finger 1)
- GPLD1 (glycosylphosphatidylinositol specific phospholipase D1)
- GSK3A (glycogen synthase kinase 3 alpha)
- GSK3B (glycogen synthase kinase 3 beta)
- GSTT1 (glutathione S-transferase theta 1)
- HIF1A (hypoxia inducible factor 1 subunit alpha)
- HNRNPA1 (heterogeneous nuclear ribonucleoprotein A1)
- HSP90AA1 (heat shock protein 90 alpha family class A member 1)
- IFNG (interferon gamma)
- IGF1 (insulin like growth factor 1)
- IGFBP2 (insulin like growth factor binding protein 2)
- IKBKB (inhibitor of nuclear factor kappa B kinase subunit beta)
- IL2 (interleukin 2)
- IL2RA (interleukin 2 receptor subunit alpha)
- IPMK (inositol polyphosphate multikinase)
- IRS1 (insulin receptor substrate 1)
- ITCH (itchy E3 ubiquitin protein ligase)
- ITPR1 (inositol 1,4,5-trisphosphate receptor type 1)
- JAG1 (jagged canonical Notch ligand 1)
- KIT (KIT proto-oncogene, receptor tyrosine kinase)
- KRT6A (keratin 6A)
- LACRT (lacritin)
- MAP1LC3A (microtubule associated protein 1 light chain 3 alpha)
- MAPK1 (mitogen-activated protein kinase 1)
- MAPK3 (mitogen-activated protein kinase 3)
- MAPT (microtubule associated protein tau)
- MCL1 (MCL1 apoptosis regulator, BCL2 family member)
- MICA (MHC class I polypeptide-related sequence A)
- MKNK2 (MAPK interacting serine/threonine kinase 2)
- MLST8 (MTOR associated protein MLST8)
- MTOR (mechanistic target of rapamycin kinase)
- MYC (MYC proto-oncogene, bHLH transcription factor)
- NF1 (neurofibromin 1)
- NF2 (NF2, moesin-ezrin-radixin like (MERLIN) tumor suppressor)
- NOS2 (nitric oxide synthase 2)
- NOS3 (nitric oxide synthase 3)
- NOTCH1 (notch receptor 1)
- NOTCH2 (notch receptor 2)
- NTS (neurotensin)
- NUAK1 (NUAK family kinase 1)
- OSBPL9 (oxysterol binding protein like 9)
- PHLPP1 (PH domain and leucine rich repeat protein phosphatase 1)
- PIK3CA (phosphatidylinositol-4,5-bisphosphate 3-kinase catalytic subunit alpha)
- PIK3CG (phosphatidylinositol-4,5-bisphosphate 3-kinase catalytic subunit gamma)
- PKM (pyruvate kinase M1/2)
- PLAT (plasminogen activator, tissue type)
- PLD1 (phospholipase D1)
- PPP1R15A (protein phosphatase 1 regulatory subunit 15A)
- PRKAA1 (protein kinase AMP-activated catalytic subunit alpha 1)
- PRKAB1 (protein kinase AMP-activated non-catalytic subunit beta 1)
- PRKCD (protein kinase C delta)
- PRKCSH (PRKCSH beta subunit of glucosidase II)
- PTEN (phosphatase and tensin homolog)
- RAF1 (Raf-1 proto-oncogene, serine/threonine kinase)
- RAP1A (RAP1A, member of RAS oncogene family)
- RHEB (Ras homolog, mTORC1 binding)
- RHOA (ras homolog family member A)
- RICTOR (RPTOR independent companion of MTOR complex 2)
- RPS6 (ribosomal protein S6)
- RPS6KA1 (ribosomal protein S6 kinase A1)
- RPS6KB1 (ribosomal protein S6 kinase B1)
- RPTOR (regulatory associated protein of MTOR complex 1)
- SERPINE1 (serpin family E member 1)
- SESN1 (sestrin 1)
- SHH (sonic hedgehog signaling molecule)
- SIRT3 (sirtuin 3)
- SLC7A6 (solute carrier family 7 member 6)
- SQSTM1 (sequestosome 1)
- SRC (SRC proto-oncogene, non-receptor tyrosine kinase)
- STAT3 (signal transducer and activator of transcription 3)
- STK4 (serine/threonine kinase 4)
- TERT (telomerase reverse transcriptase)
- TGFA (transforming growth factor alpha)
- TGFB1 (transforming growth factor beta 1)
- THPO (thrombopoietin)
- TLR4 (toll like receptor 4)
- TNFSF13B (TNF superfamily member 13b)
- TP53 (tumor protein p53)
- TP63 (tumor protein p63)
- TP73 (tumor protein p73)
- TRIB3 (tribbles pseudokinase 3)
- TSC1 (TSC complex subunit 1)
- TSC2 (TSC complex subunit 2)
- URGCP (upregulator of cell proliferation)
- VEGFA (vascular endothelial growth factor A)
- WRN (WRN RecQ like helicase)
- XRN2 (5'-3' exoribonuclease 2)
